Module: enriched in NK cells (I) (M7.2)
Species: Homo sapiens
Database: Blood transcription modules (Li and others, 2014)

Genes (49):
- SAMD3 (sterile alpha motif domain containing 3)
- RORA (RAR related orphan receptor A)
- S1PR5 (sphingosine-1-phosphate receptor 5)
- KLRB1 (killer cell lectin like receptor B1)
- ZAP70 (zeta chain of T cell receptor associated protein kinase 70)
- PTGDR (prostaglandin D2 receptor)
- TBX21 (T-box transcription factor 21)
- NLRC3 (NLR family CARD domain containing 3)
- GZMM (granzyme M)
- IL2RB (interleukin 2 receptor subunit beta)
- GZMB (granzyme B)
- CTSW (cathepsin W)
- PRKCH (protein kinase C eta)
- STAT4 (signal transducer and activator of transcription 4)
- SH2D2A (SH2 domain containing 2A)
- TRA (T cell receptor alpha locus)
- IL18RAP (interleukin 18 receptor accessory protein)
- SLAMF7 (SLAM family member 7)
- EOMES (eomesodermin)
- TRD (T cell receptor delta locus)
- XCL1 (X-C motif chemokine ligand 1)
- GZMH (granzyme H)
- PRKCQ (protein kinase C theta)
- FASLG (Fas ligand)
- ARL4C (ARF like GTPase 4C)
- KLRF1 (killer cell lectin like receptor F1)
- FCGR3B (Fc gamma receptor IIIb)
- KLRC1 (killer cell lectin like receptor C1)
- ADGRG1 (adhesion G protein-coupled receptor G1)
- GIMAP7 (GTPase, IMAP family member 7)
- PLEKHF1 (pleckstrin homology and FYVE domain containing 1)
- NKG7 (natural killer cell granule protein 7)
- PRF1 (perforin 1)
- TGFBR3 (transforming growth factor beta receptor 3)
- CD96 (CD96 molecule)
- GNLY (granulysin)
- XCL2 (X-C motif chemokine ligand 2)
- GZMA (granzyme A)
- HOPX (HOP homeobox)
- CCL5 (C-C motif chemokine ligand 5)
- MYBL1 (MYB proto-oncogene like 1)
- KLRK1 (killer cell lectin like receptor K1)
- KLRD1 (killer cell lectin like receptor D1)
- ITK (IL2 inducible T cell kinase)
- CD247 (CD247 molecule)
- CST7 (cystatin F)
- TARP (TCR gamma alternate reading frame protein)
- FGFBP2 (fibroblast growth factor binding protein 2)
- CLIC3 (CLIC family member 3)
